Organism: Caenorhabditis elegans
Source: WormEnrichr library GO Biological Process GeneRIF Predicted zscore
Set type: genes predicted for the term from their co-expression with genes already linked to it

Genes (200):
ama-1, ani-1, apc-1, apc-17, apr-1, arid-1, aspm-1, athp-1, athp-2, atm-1, attf-3, B0511.12, bltp-2, brf-1, C32D5.10, C50B6.3, C50F2.2, cam-1, cbp-1, cdk-12, ced-9, cip-2A, citk-2, clk-2, cmtr-1,
cnk-1, crml-1, csk-1, D1044.6, depd-5, dgk-4, dhhc-8, dna-2, dock-11, dog-1, dpy-28, duo-1, efa-6, egl-27, emb-5, F13B12.6, F25G6.9, F26G1.1, F33E11.3, F41H10.3, F45F2.10, F54B3.1, F55A12.5, F56C9.10, fzr-1,
gei-17, gex-3, gld-4, glp-1, gon-4, gsox-1, hcp-1, hecd-1, him-1, hira-1, hmp-2, hrpu-1, hsr-9, icp-1, ifet-1, imb-3, ints-1, ints-2, isw-1, kin-4, lat-1, let-363, let-526, let-711, let-765,
lex-1, lin-13, lin-36, lin-49, luc-7L3, M03C11.3, M04F3.5, M106.2, maco-1, magu-1, mask-1, math-33, mcd-1, mcm-2, mel-28, mep-1, mes-4, met-2, mig-38, mip-2, mrck-1, mre-11, mtm-3, mut-7, nefr-1,
nfi-1, nhl-2, nmy-2, npp-10, npp-14, npp-21, npp-3, npp-6, npp-7, npp-8, npp-9, par-3, par-4, pig-1, pis-1, pold-1, pole-1, ppm-1.D, pqe-1, pqn-20, pqn-59, pqn-65, pqn-87, prp-8, R10E4.11,
rbc-2, rbm-26, rcor-1, rga-4, rgr-1, rict-1, rig-4, rod-1, rrf-3, sam-10, sas-1, sax-7, scc-1, scc-2, scc-3, sel-5, set-16, sftb-1, sin-3, smc-3, smc-4, smc-6, smgl-2, snf-6, snpc-4,
snrp-200, spr-5, spt-5, sqv-5, srgp-1, ssl-1, sumv-1, sur-2, T16G12.6, T19B4.5, T24B8.7, taf-6.2, tam-1, tbcd-1, tbck-1, tim-1, tlk-1, tmem-131, top-2, tra-2, trcs-2, trr-1, tsct-2, ttc-17, ubr-5,
ulp-2, unc-34, unc-40, unc-71, vab-1, vps-11, vps-15, vps-50, W04A8.6, wdr-5.3, wee-1.3, wnk-1, wve-1, xpo-1, Y34D9A.7, Y48G1C.8, Y50D7A.8, Y53F4B.9, Y75B8A.13, Y77E11A.7, Y79H2A.3, ZK524.4, ZK688.5, ztf-20, zyg-9

Gene set: posttranscriptional gene silencing by RNA (GO:0035194)
